Pathway: glycolysis/gluconeogenesis pathway
Species: Rattus norvegicus
Database: Rat Genome Database Pathway Ontology annotations
Description: Those metabolic reactions involved in the energy-yielding conversion of glucose to pyruvate or in the formation of glucose from non-carbohydrate precursors such as pyruvate, lactate, citric acid cycle intermediates, the carbon skeleton of many amino acids. While many enzymes are shared by the two pathways, a few steps are carried out by pathway-specific enzymes. The two pathways are independently regulated.
Identifier: PW:0000025
Parent terms: is a glucose metabolic pathway
Child terms with annotated genes: glycolysis pathway (72); gluconeogenesis pathway (76)
Evidence codes: IDA direct assay; IEA electronic annotation

Genes annotated directly (4):
- Fbp1 (fructose-bisphosphatase 1): IDA PMID:14342527; IEA from KEGG
- Mlxipl (MLX interacting protein-like): IDA PMID:11724780
- Pck1 (phosphoenolpyruvate carboxykinase 1): IDA PMID:16125296; IEA from KEGG
- Pfkl (phosphofructokinase, liver type): IDA PMID:14342527; IDA PMID:6458283; IEA from KEGG

Genes annotated directly: IEA from KEGG (61):
- Ldhc (lactate dehydrogenase C)
- Pgam1 (phosphoglycerate mutase 1)
- Pgk2 (phosphoglycerate kinase 2)
- Aldh1b1 (aldehyde dehydrogenase 1 family, member B1)
- Eno3 (enolase 3)
- Pck2 (phosphoenolpyruvate carboxykinase 2 (mitochondrial))
- Aldh3a1 (aldehyde dehydrogenase 3 family, member A1)
- Bpgm (bisphosphoglycerate mutase)
- Acss1 (acyl-CoA synthetase short-chain family member 1)
- Ldha (lactate dehydrogenase A)
- Aldh9a1 (aldehyde dehydrogenase 9 family, member A1)
- Gapdhl10 (glyceraldehyde-3-phosphate dehydrogenase like 10)
- Adpgk (ADP-dependent glucokinase)
- Pfkp (phosphofructokinase, platelet)
- Aldob (aldolase, fructose-bisphosphate B)
- Aldh1a7 (aldehyde dehydrogenase family 1, subfamily A7)
- Adh5 (alcohol dehydrogenase 5 (class III), chi polypeptide)
- Pdha2 (pyruvate dehydrogenase E1 subunit alpha 2)
- Gpi (glucose-6-phosphate isomerase)
- Pgk1 (phosphoglycerate kinase 1)
- Pgam2 (phosphoglycerate mutase 2)
- Aldh3a2 (aldehyde dehydrogenase 3 family, member A2)
- Tpi1l2 (triosephosphate isomerase 1 like 2)
- Fbp2 (fructose-bisphosphatase 2)
- Ldhb (lactate dehydrogenase B)
- Hk3 (hexokinase 3)
- Aldh1a1 (aldehyde dehydrogenase 1 family, member A1)
- Pgm1 (phosphoglucomutase 1)
- Aldoc (aldolase, fructose-bisphosphate C)
- Hk2 (hexokinase 2)
- Ldhal1 (lactate dehydrogenase A like 1)
- Pklr (pyruvate kinase L/R)
- Ldhal6b (lactate dehydrogenase A-like 6B)
- Adh7 (alcohol dehydrogenase 7 (class IV), mu or sigma polypeptide)
- Eno2 (enolase 2)
- Adh4 (alcohol dehydrogenase 4 (class II), pi polypeptide)
- Pfkm (phosphofructokinase, muscle)
- Gapdhs (glyceraldehyde-3-phosphate dehydrogenase, spermatogenic)
- G6pc1 (glucose-6-phosphatase catalytic subunit 1)
- Galm (galactose mutarotase)
- Gapdh-ps118 (Glyceraldehyde-3-phosphate dehydrogenase, pseudogene 118)
- Dlat (dihydrolipoamide S-acetyltransferase)
- Aldh2 (aldehyde dehydrogenase 2 family member)
- Pdhb (pyruvate dehydrogenase E1 subunit beta)
- Aldh7a1 (aldehyde dehydrogenase 7 family, member A1)
- Acss2 (acyl-CoA synthetase short-chain family member 2)
- Tpi1 (triosephosphate isomerase 1)
- Gck (glucokinase)
- Hk1 (hexokinase 1)
- Pgk1l1 (phosphoglycerate kinase 1 like 1)
- Gapdhl3 (glyceraldehyde-3-phosphate dehydrogenase like 3)
- Aldh1a3 (aldehyde dehydrogenase 1 family, member A3)
- Adh6 (alcohol dehydrogenase 6 (class V))
- Aldh3b1 (aldehyde dehydrogenase 3 family, member B1)
- Gapdh (glyceraldehyde-3-phosphate dehydrogenase)
- Eno1 (enolase 1)
- Aldoa (aldolase, fructose-bisphosphate A)
- Dld (dihydrolipoamide dehydrogenase)
- Akr1a1 (aldo-keto reductase family 1 member A1)
- Pdha1 (pyruvate dehydrogenase E1 subunit alpha 1)
- Gapdhl9 (glyceraldehyde-3-phosphate dehydrogenase like 9)

Further genes annotated to more specific terms (16):
- Aldoart2 (aldolase 1 A, retrogene 2)
- G6pc3 (glucose 6 phosphatase catalytic subunit 3)
- Got1 (glutamic-oxaloacetic transaminase 1)
- Got2 (glutamic-oxaloacetic transaminase 2)
- Mdh2 (malate dehydrogenase 2)
- Mpc1 (mitochondrial pyruvate carrier 1)
- Pank1 (pantothenate kinase 1)
- Pc (pyruvate carboxylase)
- Pfkfb1 (6-phosphofructo-2-kinase/fructose-2,6-biphosphatase 1)
- Pfkfb2 (6-phosphofructo-2-kinase/fructose-2,6-biphosphatase 2)
- Pfkfb3 (6-phosphofructo-2-kinase/fructose-2,6-biphosphatase 3)
- Pfkfb4 (6-phosphofructo-2-kinase/fructose-2,6-biphosphatase 4)
- Pkm (pyruvate kinase M1/2)
- Slc25a11 (solute carrier family 25 member 11)
- Slc2a2 (solute carrier family 2 member 2)
- Slc37a4 (solute carrier family 37 member 4)
